Organism: Rattus norvegicus
Source: Gene Ontology annotations
Aspect: biological process
Evidence codes: IBA biological aspect of ancestor; IEA electronic annotation; ISO sequence orthology; ISS sequence or structural similarity

Genes annotated directly (10):
- Star (steroidogenic acute regulatory protein): involved in, IEA
- Fdx1 (ferredoxin 1): involved in, ISS; ISO
- Hfe (homeostatic iron regulator): acts upstream of or within, ISO
- Prkce (protein kinase C, epsilon): involved in, ISS
- Chst8 (carbohydrate sulfotransferase 8): involved in, ISO
- Pdx1 (pancreatic and duodenal homeobox 1): involved in, IEA; ISO
- Gnaq (G protein subunit alpha q): involved in, ISS
- Cyp17a1 (cytochrome P450, family 17, subfamily a, polypeptide 1): involved in, ISS; IBA; ISO
- Prkcd (protein kinase C, delta): involved in, ISS
- Pcsk1 (proprotein convertase subtilisin/kexin type 1): involved in, ISO

Further genes annotated to more specific terms (30):
- Aanat (aralkylamine N-acetyltransferase)
- Akr1c1 (aldo-keto reductase family 1, member C1)
- Asmt (acetylserotonin O-methyltransferase)
- Cacna1h (calcium voltage-gated channel subunit alpha1 H)
- Cyp11a1 (cytochrome P450, family 11, subfamily a, polypeptide 1)
- Cyp11b1 (cytochrome P450, family 11, subfamily b, polypeptide 1)
- Cyp11b2 (cytochrome P450, family 11, subfamily b, polypeptide 2)
- Cyp11b2l1 (cytochrome P450, family 11, subfamily b, polypeptide 2 like 1)
- Cyp11b3 (cytochrome P450, family 11, subfamily b, polypeptide 3)
- Cyp19a1 (cytochrome P450, family 19, subfamily a, polypeptide 1)
- Cyp21a1 (cytochrome P450, family 21, subfamily a, polypeptide 1)
- Cyp27a1 (cytochrome P450, family 27, subfamily a, polypeptide 1)
- Hsd17b1 (hydroxysteroid (17-beta) dehydrogenase 1)
- Hsd17b12 (hydroxysteroid (17-beta) dehydrogenase 12)
- Hsd17b2 (hydroxysteroid (17-beta) dehydrogenase 2)
- Hsd17b3 (hydroxysteroid (17-beta) dehydrogenase 3)
- Hsd17b6 (hydroxysteroid (17-beta) dehydrogenase 6)
- Hsd17b7 (hydroxysteroid (17-beta) dehydrogenase 7)
- Hsd17b8 (hydroxysteroid (17-beta) dehydrogenase 8)
- Hsd3b1 (hydroxy-delta-5-steroid dehydrogenase, 3 beta- and steroid delta-isomerase 1)
- Hsd3b2 (hydroxy-delta-5-steroid dehydrogenase, 3 beta- and steroid delta-isomerase 2)
- Med1 (mediator complex subunit 1)
- Rdh16 (retinol dehydrogenase 16)
- Rdh8 (retinol dehydrogenase 8)
- Scarb1 (scavenger receptor class B, member 1)
- Scp2 (sterol carrier protein 2)
- Srd5a1 (steroid 5 alpha-reductase 1)
- Srd5a2 (steroid 5 alpha-reductase 2)
- Stard3 (StAR-related lipid transfer domain containing 3)
- Tspo (translocator protein)

GO term: hormone biosynthetic process
The chemical reactions and pathways resulting in the formation of any hormone, naturally occurring substances secreted by specialized cells that affects the metabolism or behavior of other cells possessing functional receptors for the hormone.
Identifier: GO:0042446
Synonyms: hormone anabolism; hormone biosynthesis; hormone formation; hormone synthesis
Parent terms: is a biosynthetic process; is a hormone metabolic process
Child terms with annotated genes: C21-steroid hormone biosynthetic process (14); androgen biosynthetic process (11); estrogen biosynthetic process (10); mineralocorticoid biosynthetic process (6); melatonin biosynthetic process (2)
